SELENOF (Homo sapiens): relations recorded in MSigDB transcription factor motif sets

SELENOF has its expression controlled by CEBPG; EGR1; EGR2; EGR3; EGR4; MIF; RFX1; SP1; ZBTB14.